# Hyperadrenalism

Organism: Homo sapiens
Source: Enrichr library Rare Diseases GeneRIF Gene Lists
Set type: genes associated with a disease
Resource: https://www.ncbi.nlm.nih.gov/gene/about-generif

Genes (140):
- RGS2 (regulator of G protein signaling 2)
- LHCGR (luteinizing hormone/choriogonadotropin receptor)
- DUSP1 (dual specificity phosphatase 1)
- AGRP (agouti related neuropeptide)
- SLC26A3 (solute carrier family 26 member 3)
- SLC26A2 (solute carrier family 26 member 2)
- KCNH2 (potassium voltage-gated channel subfamily H member 2)
- GHSR (growth hormone secretagogue receptor)
- LHB (luteinizing hormone subunit beta)
- KLK3 (kallikrein related peptidase 3)
- RHOA (ras homolog family member A)
- PLG (plasminogen)
- AKT1 (AKT serine/threonine kinase 1)
- ATP2B3 (ATPase plasma membrane Ca2+ transporting 3)
- ATP6AP2 (ATPase H+ transporting accessory protein 2)
- AVPR2 (arginine vasopressin receptor 2)
- CLCN5 (Cl-/H+ antiporter 5)
- ACE2 (angiotensin converting enzyme 2)
- MEN1 (menin 1)
- KCNK3 (potassium two pore domain channel subfamily K member 3)
- CCN5 (cellular communication network factor 5)
- GIP (gastric inhibitory polypeptide)
- SRD5A3 (steroid 5 alpha-reductase 3)
- KCNK5 (potassium two pore domain channel subfamily K member 5)
- PRKAR2B (protein kinase cAMP-dependent type II regulatory subunit beta)
- ADIPOQ (adiponectin, C1Q and collagen domain containing)
- SLC12A3 (solute carrier family 12 member 3)
- MKI67 (marker of proliferation Ki-67)
- HTR1A (5-hydroxytryptamine receptor 1A)
- EGFR (epidermal growth factor receptor)
- SPP1 (secreted phosphoprotein 1)
- CXCL8 (C-X-C motif chemokine ligand 8)
- ACE (angiotensin I converting enzyme)
- HK1 (hexokinase 1)
- CD40LG (CD40 ligand)
- VWF (von Willebrand factor)
- PIK3CA (phosphatidylinositol-4,5-bisphosphate 3-kinase catalytic subunit alpha)
- UTS2 (urotensin 2)
- AQP2 (aquaporin 2)
- HMOX1 (heme oxygenase 1)
- MAGED2 (MAGE family member D2)
- MTOR (mechanistic target of rapamycin kinase)
- KCNJ5 (potassium inwardly rectifying channel subfamily J member 5)
- REN (renin)
- CYP17A1 (cytochrome P450 family 17 subfamily A member 1)
- CALCA (calcitonin related polypeptide alpha)
- USP8 (ubiquitin specific peptidase 8)
- AGTR1 (angiotensin II receptor type 1)
- TFPI (tissue factor pathway inhibitor)
- SERPINB3 (serpin family B member 3)
- TIMP1 (TIMP metallopeptidase inhibitor 1)
- MMP9 (matrix metallopeptidase 9)
- DIO1 (iodothyronine deiodinase 1)
- MC2R (melanocortin 2 receptor)
- PRKACA (protein kinase cAMP-activated catalytic subunit alpha)
- HK3 (hexokinase 3)
- CYP11A1 (cytochrome P450 family 11 subfamily A member 1)
- NR3C1 (nuclear receptor subfamily 3 group C member 1)
- GNRHR (gonadotropin releasing hormone receptor)
- ARMC5 (armadillo repeat containing 5)
- BDKRB2 (bradykinin receptor B2)
- HSD3B2 (hydroxy-delta-5-steroid dehydrogenase, 3 beta- and steroid delta-isomerase 2)
- CASR (calcium sensing receptor)
- KCNJ1 (potassium inwardly rectifying channel subfamily J member 1)
- ALB (albumin)
- CLCNKA (chloride voltage-gated channel Ka)
- CFTR (CF transmembrane conductance regulator)
- FAS (Fas cell surface death receptor)
- PMS2 (PMS1 homolog 2, mismatch repair system component)
- CACNA1D (calcium voltage-gated channel subunit alpha1 D)
- AGTR2 (angiotensin II receptor type 2)
- AGT (angiotensinogen)
- INS (insulin)
- GHRL (ghrelin and obestatin prepropeptide)
- SELP (selectin P)
- EDNRA (endothelin receptor type A)
- IL1RN (interleukin 1 receptor antagonist)
- SLC2A1 (solute carrier family 2 member 1)
- EDN1 (endothelin 1)
- CYP11B2 (cytochrome P450 family 11 subfamily B member 2)
- SOST (sclerostin)
- CLCN2 (chloride voltage-gated channel 2)
- ATP1A1 (ATPase Na+/K+ transporting subunit alpha 1)
- NR5A1 (nuclear receptor subfamily 5 group A member 1)
- HSD11B1 (hydroxysteroid 11-beta dehydrogenase 1)
- PDE11A (phosphodiesterase 11A)
- CLCNKB (chloride voltage-gated channel Kb)
- TNFSF11 (TNF superfamily member 11)
- GNAS (GNAS complex locus)
- RBAK (RB associated KRAB zinc finger)
- E2F1 (E2F transcription factor 1)
- TXNIP (thioredoxin interacting protein)
- HSD3B1 (hydroxy-delta-5-steroid dehydrogenase, 3 beta- and steroid delta-isomerase 1)
- GNA12 (G protein subunit alpha 12)
- CGA (glycoprotein hormones, alpha polypeptide)
- NR0B1 (nuclear receptor subfamily 0 group B member 1)
- HK2 (hexokinase 2)
- F12 (coagulation factor XII)
- HSD11B2 (hydroxysteroid 11-beta dehydrogenase 2)
- NR4A1 (nuclear receptor subfamily 4 group A member 1)
- COL18A1 (collagen type XVIII alpha 1 chain)
- IL6 (interleukin 6)
- GIPR (gastric inhibitory polypeptide receptor)
- DIO2 (iodothyronine deiodinase 2)
- CHGA (chromogranin A)
- ADD1 (adducin 1)
- CTNNB1 (catenin beta 1)
- KRT20 (keratin 20)
- MT3 (metallothionein 3)
- PDE8B (phosphodiesterase 8B)
- IL18 (interleukin 18)
- CACNA1H (calcium voltage-gated channel subunit alpha1 H)
- BMP4 (bone morphogenetic protein 4)
- ADRA2A (adrenoceptor alpha 2A)
- HTR4 (5-hydroxytryptamine receptor 4)
- NEFM (neurofilament medium chain)
- PRKAR1A (protein kinase cAMP-dependent type I regulatory subunit alpha)
- DUSP2 (dual specificity phosphatase 2)
- SCG5 (secretogranin V)
- GH1 (growth hormone 1)
- ADM (adrenomedullin)
- LIF (LIF interleukin 6 family cytokine)
- BSND (barttin CLCNK type accessory subunit beta)
- CYP11B1 (cytochrome P450 family 11 subfamily B member 1)
- GATA6 (GATA binding protein 6)
- PTTG1 (PTTG1 regulator of sister chromatid separation, securin)
- UTS2R (urotensin 2 receptor)
- HMGA2 (high mobility group AT-hook 2)
- PTX3 (pentraxin 3)
- TSC22D3 (TSC22 domain family member 3)
- SLC12A1 (solute carrier family 12 member 1)
- FGF21 (fibroblast growth factor 21)
- CD63 (CD63 molecule)
- LGALS3 (galectin 3)
- CDKN2A (cyclin dependent kinase inhibitor 2A)
- ACKR5 (atypical chemokine receptor 5)
- FGF19 (fibroblast growth factor 19)
- POMC (proopiomelanocortin)
- ARHGEF25 (Rho guanine nucleotide exchange factor 25)
- SERPINA1 (serpin family A member 1)
